Pathway: galactosemia pathway
Species: Rattus norvegicus
Database: Rat Genome Database Pathway Ontology annotations
Description: A galactosemia resulting from defects in the galactose-1-phosphate uridylyltransferase enzyme GALT.
Identifier: PW:0002092
Synonyms: classic galactosemia pathway; galactose-1-phosphate uridylyl transferase deficiency pathway; GALT deficiency pathway
Parent terms: is a galactosemias pathway
Evidence codes: ISO sequence orthology

Genes annotated directly: ISO from SMPDB (14):
- Hk1 (hexokinase 1)
- Akr1b1 (aldo-keto reductase family 1 member B1)
- B4galt1 (beta-1,4-galactosyltransferase 1)
- Glb1 (galactosidase, beta 1)
- Ugp2 (UDP-glucose pyrophosphorylase 2)
- Gck (glucokinase)
- Galk1 (galactokinase 1)
- Gla (galactosidase, alpha)
- Gale (UDP-galactose-4-epimerase)
- Galt (galactose-1-phosphate uridylyltransferase)
- G6pc1 (glucose-6-phosphatase catalytic subunit 1)
- Pgm1 (phosphoglucomutase 1)
- Gaa (alpha glucosidase)
- Lct (lactase)
